# mephenesin

Organism: Homo sapiens
Source: DSigDB
Evidence: PubChem bioassay activity

Targets (2):
- ESR1 (estrogen receptor 1): Potency 23.7101 uM
- ABCB1 (ATP binding cassette subfamily B member 1)
